Organism: Drosophila melanogaster
Source: FlyEnrichr library GO Biological Process GeneRIF Predicted zscore
Set type: genes predicted for the term from their co-expression with genes already linked to it

Genes (104):
Hs3st-A, syd, Galphao, unc-104, unc-13, na, Rbp, Nlg3, Snap25, wit, Nlg2, CASK, 5-HT2B, Aplip1, rg, nSyb, futsch, Nmdar1, ninaB, dnr1, nwk, Lar, ths, Ggamma1, unc79,
alphaSnap, Dab, tutl, Lgr1, tim, Cow, Cds, csw, List, Rab3, Actbeta, fwe, Fife, DopEcR, sdt, EndoA, stmA, tau, pHCl-1, cpx, Atpalpha, Dscam2, Lrp4, Sh, shakB,
comt, Nrx-1, lap, Pdp1, mGluR, Syn, Mhcl, sgg, Syt4, slo, hppy, Pur-alpha, cmpy, unc80, Calx, Syt1, brp, Mob2, oc, Schip1, Shal, sky, Pi4KIIIalpha, Pde6, rtp,
pan, fred, bchs, Oamb, Cadps, boss, Gfrl, GluClalpha, Nep3, rut, Ace, Appl, Treh, Alk, ps, miple1, norpA, RhoGAP100F, rdgB, shi, trio, siz, Khc-73, cac, qvr,
hiw, NaCP60E, Octalpha2R, Plc21C

Set: synaptic transmission, cholinergic (GO:0007271)
